Organism: Danio rerio
Source: Gene Ontology annotations
Aspect: biological process
Evidence codes: IEA electronic annotation; ISS sequence or structural similarity

Genes annotated directly (3):
- neurl4 (neuralized E3 ubiquitin protein ligase 4): involved in, IEA
- primpol (primase and polymerase (DNA-directed)): involved in, ISS
- lig3 (DNA ligase 3): involved in, IEA

GO term: mitochondrial DNA repair
The process of restoring mitochondrial DNA after damage.
Identifier: GO:0043504
Parent terms: is a DNA repair; is a mitochondrial DNA metabolic process
